# MYT1 (myelin transcription factor 1)

Organism: Homo sapiens
Source: ChEA3 tissue library, upper GI
Content: genes co-expressed with the factor in samples of this tissue

Co-expressed genes (300):
DCX, GPR22, PAK5, RAB6B, NSG1, RTN1, ELAVL3, CELF4, UNC79, ANK2, GNAZ, CHRNA7, FBP1, RAB9B, HRK, INA, NNAT, DIRAS2, SSX3, TAC1, RP1-102G20.2, MARCKSL1, PODXL2, AC018755.16, PIRT,
CXXC4, RPL21P6, STXBP1, PIGPP2, EDDM3A, RP11-1348G14.7, FGF17, CTC-281F24.2, SCG2, ELAVL4, SGIP1, SLC5A7, LINC03043, ZNF704, NKAIN1, RP11-474C8.5, MTNR1A, THAP12P6, FAM27E2, UCHL1, MYT1L, RP11-289I10.2, GAP43, MTND5P5, ETF1P1,
CFAP141, PPM1E, HAND2, XXBAC-BPG32J3.22, TUBB2B, STMN1, RP1-161N10.1, PKIA, CADM1, VSTM2L, SMIM18, NATP, CALM2, STMN2, TRIM51, LINGO2, CDKL4, NEUROD4, RUNDC3B, NKX2-4, GET1, GPRIN1, PRR9, NPM1P41, CRB3P1,
STMN4, TRIM42, RPL12P34, RP11-32B5.2, RP11-545J16.1, CTNND2, TMEM59L, CCDC112, ATL1, DEFB122, LCNL1, OR6C71P, MTMR6, HFM1, DYNC1I2, AC018892.3, SATB1, LSAMP, AF165138.7, SNAP91, SNAP25, NUDT10, SCN3A, DLX6, KCNQ5,
DPYSL3, SCG3, PCDHGB2, NUCKS1P1, OR5P3, C2CD4D, APLP1, PNLDC1, SCG5, SERPINE3, DHRS4, BEX2, RAPGEF6, BEX1, DLG2, RAMP1, PPP2R2B, MLLT11, CALM1, DNAJC19P5, GAD2, SARAF, BANF1P1, STAC, DSCAM,
SVOP, HOXD3, OR8B6P, DCC, OR7E162P, PCLO, MUC7, RNF182, C18orf32, TBCB, RNASEK-C17orf49, HNRNPA1P57, NOL4, CA10, FMN2, KCNK2, RP11-530A18.1, FIMP1, TMOD2, AC109829.1, BLZF2P, TCEAL2, GRIK2, TCAF1, PAK3,
PTH2, SSBP3, DDX11L9, CD200, MOAP1, CACYBPP1, GPR27, SOBP, RPL21P47, TMEM169, AKR1B1P7, RP11-351O1.3, DPYSL2, CTNNA2, CCDC82, CDH9, MTCL3, NONOP2, RPL23AP21, C14orf132, ANKRD24, RP11-289K10.1, APC2, MAP2, NLGN2,
VSTM2A, SNAPC5, MAPK8IP2, CHD5, CIB2, DLX5, SLC4A8, NFU1P2, SCN3B, RTN3, CHRNA3, ANKRD29, ASCL1, CNTNAP4, RP3-418A9.3, RBMS3, CLASP2, SLC18A3, ST6GAL2, MAP1B, NANOGP1, DNAJC6, ZNF536, PSIP1, CELF3,
KLHDC8B, RP11-1212A22.7, CRMP1, CSNK1A1L, BASP1, RPS15P9, OLFM1, DAP3P1, BRSK2, RP11-178C3.1, PGM2L1, TUBA1A, SYT11, CCDC89, CYP2C8, CLGN, MROH2B, NECTIN3, GTF2IP1, CPLX1, SCOC, PCDHA14, SYNGR3, SYT1, PLPPR5,
CHL1, CAMK1G, PRR36, FGF13, TEKT1, EEF1A1P25, FAIM2, RSPH1, BNC2, PLPP4, CILP2, BTBD8, NELL2, FRAT2, SPSB4, SYT5, DCTN6, ATP1A3, NOL4L, CLEC18C, CDK5R1, RP11-134F2.8, SRCIN1, ERICH5, ST8SIA2,
ETFB, RP1-179P9.3, ARG2, KIF1A, PHOX2B, ISCA1P1, ADGRF2P, SRRM3, FNBP1L, ALOX15, HINT1, RUFY3, DPYSL5, CCDC171, ATCAY, GP1BB, MYEF2, RP11-475I24.1, CELF5, COX5A, GNAO1, RP11-407P18.1, RHOXF2, SBK1, FXYD7,
HLA-V, RPL12P20, GRM8, OBSCN-AS1, ARHGDIG, GABRA2, RPL10P3, PCDHA13, DLGAP2, ZFP30, RPL21P40, DGKK, SEPTIN6, PRPH, MAP7, MAPT, GADD45G, PPP1R3G, ROPN1L, HOXC5, ENO2, ATP5F1E, TMEM14A, PMP2, CFAP90
